Madoqua guentheri: curated Gene Ontology annotations
Source: UniProt-GOA
Evidence codes: ISS sequence or structural similarity

mitochondrial inner membrane (cellular component, GO:0005743)
- MT-CO3 (Cytochrome c oxidase subunit 3): located in, ISS
- MT-CYB (Cytochrome b): located in, ISS

respiratory chain complex IV (cellular component, GO:0045277)
- MT-CO3: part of, ISS

cytochrome-c oxidase activity (molecular function, GO:0004129)
- MT-CO3: enables, ISS

respiratory chain complex IV assembly (biological process, GO:0008535)
- MT-CO3: involved in, ISS
